Intestinal Crypt Stem Cell Of Large intestine - Large Intestine
Homo sapiens, Enrichr library HuBMAP ASCTplusB augmented 2022

Set type: marker genes of a cell type
Resource: https://hubmapconsortium.github.io/ccf-asct-reporter/

Genes (106):
- RP11-288K12.1
- RP11-282M16.1
- RP11-281J9.1
- RP11-281O15.5
- RP11-271K11.6
- RP11-272L13.2
- RP11-286N22.8
- RP11-274B21.3
- RP11-293B20.2
- RP11-293F5.8
- RP11-274E7.2
- RP11-271C24.3
- RP11-274B21.2
- RP11-294C11.1
- RP11-272P10.3
- RP11-292B8.2
- RP11-286H14.2
- RP11-28O3.1
- RP11-286H14.4
- RP11-290O12.1
- RP11-288H12.3
- RP11-282M24.1
- RP11-272G22.1
- RP11-270L13.1
- RP11-288C17.3
- RP11-274B21.13
- RP11-286H14.1
- RP11-290L7.5
- RP11-290I21.2
- SMOC2 (SPARC related modular calcium binding 2)
- RP11-290D2.5
- CD44 (CD44 molecule (IN blood group))
- RP11-288G3.4
- RP11-274J15.2
- RP11-285M22.2
- RP11-291H24.1
- RP11-293B7.1
- RP11-281O15.2
- RP11-287J9.1
- RP11-284L19.1
- RP11-272M24.2
- RGMB (repulsive guidance molecule BMP co-receptor b)
- RP11-284H12.1
- RP11-288C17.1
- RP11-274B21.4
- RP11-293A21.2
- RP11-271K11.1
- RP11-273P3.1
- RP11-270C12.3
- RP11-294C11.3
- RP11-281H11.2
- RP11-281O15.7
- RP11-290P14.2
- RP11-292K15.2
- RP11-289K10.1
- RP11-290L7.3
- RP11-287D1.3
- LGR5 (leucine rich repeat containing G protein-coupled receptor 5)
- RP11-294C11.11
- RP11-290L1.7
- RP11-274E6.1
- RP11-272G22.3
- RP11-293I14.2
- RP11-284B18.3
- RP11-274B18.3
- SOX9 (SRY-box transcription factor 9)
- RP11-28B23.1
- LRIG1 (leucine rich repeats and immunoglobulin like domains 1)
- RP11-270B14.1
- RP11-289E15.1
- RP11-272L13.4
- RP11-270M14.1
- RP11-290H9.2
- RP11-274E7.1
- RP11-274B21.5
- RP11-290L1.6
- RP11-291L22.9
- RP11-294C11.10
- RP11-291C6.1
- RP11-293D9.2
- RP11-270F18.2
- RP11-293G6__B.8
- RP11-289I10.2
- RP11-274B21.1
- RP11-281B1.2
- RP11-274B21.12
- RP11-272G22.2
- RP11-28P17.3
- RP11-288D15.1
- RP11-289A15.1
- RP11-286B5.1
- RP11-288E14.2
- RP11-283C24.2
- RP11-289I10.3
- RP11-293K19.1
- RP11-287F9.1
- RP11-291L19.1
- RP11-272J7.6
- RP11-292K15.1
- RP11-271K11.5
- RP11-288G3.3
- RP11-290L1.4
- RP11-292I17.1
- RP11-291O7.1
- RP11-281P11.1
- RP11-285A15.1
